microRNA set: P04385 Histamine H1 receptor mediated signaling pathway
Species: Homo sapiens
Database: miEAA, miRWalk Pathways mature

microRNAs (63):
- hsa-let-7b-5p
- hsa-let-7e-5p
- hsa-miR-1-3p
- hsa-miR-100-5p
- hsa-miR-101-3p
- hsa-miR-103a-3p
- hsa-miR-106a-5p
- hsa-miR-1226-3p
- hsa-miR-124-3p
- hsa-miR-128-3p
- hsa-miR-130b-3p
- hsa-miR-142-3p
- hsa-miR-148a-3p
- hsa-miR-155-5p
- hsa-miR-16-5p
- hsa-miR-17-3p
- hsa-miR-17-5p
- hsa-miR-181a-5p
- hsa-miR-186-5p
- hsa-miR-1914-3p
- hsa-miR-192-5p
- hsa-miR-193b-3p
- hsa-miR-197-3p
- hsa-miR-205-5p
- hsa-miR-21-5p
- hsa-miR-215-5p
- hsa-miR-23a-3p
- hsa-miR-23b-3p
- hsa-miR-24-2-5p
- hsa-miR-26b-5p
- hsa-miR-27a-3p
- hsa-miR-27b-3p
- hsa-miR-29c-3p
- hsa-miR-30a-5p
- hsa-miR-30c-5p
- hsa-miR-31-5p
- hsa-miR-32-5p
- hsa-miR-320a-3p
- hsa-miR-324-5p
- hsa-miR-331-3p
- hsa-miR-335-5p
- hsa-miR-340-5p
- hsa-miR-342-3p
- hsa-miR-34a-5p
- hsa-miR-375-3p
- hsa-miR-423-5p
- hsa-miR-424-5p
- hsa-miR-425-5p
- hsa-miR-484
- hsa-miR-505-3p
- hsa-miR-505-5p
- hsa-miR-589-3p
- hsa-miR-615-3p
- hsa-miR-744-3p
- hsa-miR-744-5p
- hsa-miR-877-3p
- hsa-miR-9-5p
- hsa-miR-92a-3p
- hsa-miR-92b-3p
- hsa-miR-93-5p
- hsa-miR-935
- hsa-miR-96-5p
- hsa-miR-98-5p
